# Ehlers-Danlos syndrome periodontal type 2

Organism: Xenopus laevis
Source: Alliance of Genome Resources disease annotations
Evidence codes: IEA electronic annotation

An Ehlers-Danlos syndrome that has material basis in heterozygous mutation in the C1S gene on chromosome 12p13.

Associated genes (1):
- c1s.L (complement C1s L homeolog): implicated via orthology, IEA based on C1S (Hsa)

Identifier: DOID:0080987
Synonyms: EDSPD2
Parent terms: is a autosomal dominant disease; is a Ehlers-Danlos syndrome; is a periodontitis
